Gene list: SLX1B-SULT1A4
Species: Homo sapiens
Database: Enrichr library lncHUB lncRNA Co-Expression
Set type: genes whose expression correlates most with the named gene across public RNA-seq samples
Resource: https://amp.pharm.mssm.edu/lnchub/

Genes (100):
REX1BD, DGAT1, NAPRT, NSUN5, DAZAP1, SIGIRR, PAXX, METTL26, ANTKMT, IRF3, PGP, MCRIP2, SCAND1, MXD3, SULT1A3, NPIPB11, ZNF688, FAM174C, ELOB, PRR13, TSEN54, C1orf159, MRPL38, PUS1, AUP1,
COX6A1, CAPN10, TRIM39-RPP21, HDHD3, PRR14, SLX1A, ATP5F1D, PRELID1, NAGPA, SIRT7, RAD9A, TEPSIN, C6orf136, RNF126, PHKG2, PPP1R35, CYBA, PMFBP1, SGF29, ROMO1, BRICD5, CLN3, WASHC1, SULT1A1, NPIPB12,
NT5C, GALE, INO80E, PUSL1, NTHL1, PAM16, AURKAIP1, NOC4L, ARRDC1, COMMD4, KLHDC4, COMTD1, CHTF18, THOC6, TMEM160, STX4, TRABD, SULT1A4, BOLA2-SMG1P6, RPUSD1, PYCARD, ADCK5, PSMB10, CAPN15, RPP21,
MUTYH, ADAT3, MRPL23, SIRT6, PPP4C, BOLA2B, GFER, SULT1A2, MRPL12, LSM7, SLX1B, FBXL6, YDJC, PMM2, KMT5C, TMUB1, ZDHHC12, TAFAZZIN, CLASRP, ALKBH6, COX5B, ZNHIT1, BOLA2, RASSF7, MRPS34
